# Kat7

Organism: Mus musculus
Source: miEAA, NPInter mature

microRNAs (3):
mmu-miR-152-3p, mmu-miR-148a-3p, mmu-miR-148b-3p
